decreased splicing of mRNA introns with low A/U content
Schizosaccharomyces pombe, PomBase single-locus phenotype annotations

A cellular process phenotype in which the occurrence of mRNA splicing via the spliceosome is decreased, where introns have low A/U content.

Identifier: FYPO:0003242
Synonyms: decreased mRNA splicing, via spliceosome, introns with low A/U content; decreased nuclear mRNA splicing, via spliceosome, introns with low A/U content; decreased splicing of mRNA introns with low A/U content during vegetative growth; reduced splicing of mRNA introns with low A/U content
Parent terms: is a decreased mRNA splicing, via spliceosome, intron-specific
Child terms with annotated genes: decreased splicing of mRNA introns with low A/U content and polypyrimidine tracts distal to branch site (1)

Genes whose perturbation gives this phenotype (1):
- slu7 (splicing factor Slu7): slu7-2 (amino_acid_mutation, Knockdown, Other) PMID:23754748

Further genes annotated to more specific terms (1):
saf5
